posterior lateral protocerebrum
Drosophila melanogaster, Alliance of Genome Resources curated wild-type expression

A bilaterally paired synaptic neuropil domain of the adult that contains many glomeruli and is located behind the posterior ventrolateral protocerebrum (PVLP) and above the wedge. The mid-level of the posterior lateral protocerebrum (PLP) is separated from the PVLP by the great commissure, but above and below this the two neuropils are contiguous. The PLP houses many optic glomeruli formed by the terminals of neurons projecting from the optic lobe, primarily from the lobula plate. The boundary with the PVLP is defined by the boundary between these glomeruli that have different origins (lobula or lobula plate).

Identifier: FBbt:00040044
Synonyms: PLP; posteriolateral protocerebrum; posterior-lateral protocerebrum; posteriorlateral protocerebrum
Parent terms: is a synaptic neuropil domain; part of ventrolateral neuropils

Genes expressed here (8):
- AstA (Allatostatin A): (adult stage, immunohistochemistry) PMID:27689358; (adult stage, in situ reporter) PMID:27689358
- Dop1R1 (Dopamine 1-like receptor 1): (adult stage, in situ reporter)
- FMRFa (FMRFamide): (adult stage, immunohistochemistry) PMID:21165976
- Orcokinin (orcokinin): (adult stage, immunohistochemistry) PMID:25600008; (adult stage, in situ reporter) PMID:25600008; 1 more
- Pdfr (Pigment-dispersing factor receptor): (adult stage, in situ reporter) PMID:27689358
- ple (pale): (adult stage, in situ reporter) PMID:19597562
- Trhn (Tryptophan hydroxylase neuronal): (adult stage, in situ reporter) PMID:20520823; (adult stage, immunohistochemistry) PMID:20177707
- TyrR (Tyramine receptor): (adult stage, in situ reporter) PMID:27498566
